# TG(22:0/20:3n6/22:5(7Z,10Z,13Z,16Z,19Z))

Organism: Homo sapiens
Source: Harmonizome dataset HMDB Metabolites of Enzymes
Set type: metabolite
Association: protein-metabolite associations by manual literature curation
Measurement: association by literature curation

Genes (34):
MGLL, MTTP, PNPLA4, CES1, LIPG, APOC3, LIPA, PNLIPRP1, LPL, APOA5, CPT2, PNLIP, SLC27A1, CETP, CPT1B, DGAT1, APOB, DGAT2, MOGAT1, PNPLA3, APOA4, APOE, LIPE, P4HB, LIPF,
MOGAT2, PNLIPRP2, CPT1A, CEL, CD36, MOGAT3, APOA1, LIPC, PLB1

Link: http://www.hmdb.ca/metabolites/HMDB46728
